Disease: muscular dystrophy-dystroglycanopathy type B6
Species: Mus musculus
Database: Alliance of Genome Resources disease annotations
Description: A congenital muscular dystrophy characterized by autosomal recessive inheritance of muscular dystrophy with mental retardation and structural brain abnormalities that has material basis in homozygous or compound heterozygous mutation in the LARGE gene on chromosome 22q12.
Identifier: DOID:0110637
Synonyms: congenital muscular dystrophy-dystroglycanopathy with impaired intellectual development, type B6; congenital muscular dystrophy-dystroglycanopathy with mental retardation, type B6; congenital muscular dystrophy, LARGE-related; congenital muscular dystrophy, type 1D; MDC1D; MDDGB6
Parent terms: is a autosomal recessive disease; is a muscular dystrophy-dystroglycanopathy type B; is a intellectual disability
Evidence codes: IEA electronic annotation; TAS traceable author statement

Associated genes (1):
- Large1 (LARGE xylosyl- and glucuronyltransferase 1): implicated, TAS (Large1<myd-3J>) | implicated via orthology, IEA based on LARGE1 (Hsa)
